Organism: Caenorhabditis elegans
Source: WormEnrichr library Phenotypes WormBase 2018
Set type: genes associated with a phenotype

Genes (56):
C32H11.7, ceh-53, coq-1, csq-1, egl-10, egl-2, egl-33, egl-47, egl-6, ing-3, mau-1, mau-2, mum-1, mum-2, mum-3, nas-36, npr-2, pcca-1, rotr-1, sax-3, sax-5, sax-9, unc-1, unc-103, unc-115,
unc-117, unc-118, unc-125, unc-129, unc-13, unc-18, unc-2, unc-20, unc-24, unc-26, unc-38, unc-39, unc-40, unc-41, unc-42, unc-50, unc-55, unc-57, unc-59, unc-6, unc-63, unc-68, unc-7, unc-71, unc-74,
unc-8, unc-85, unc-9, W05H7.2, Y38F2AL.6, Y47H10A.6

Gene set: kinker WBPhenotype:0000002
